Organism: Aspergillus nidulans FGSC A4
Source: Gene Ontology annotations
Aspect: molecular function
Evidence codes: IEA electronic annotation

Genes annotated directly (1):
- ANIA_00072: enables, IEA

GO term: tRNA pseudouridine(55) synthase activity
Catalysis of the reaction: uridine(55) in tRNA = pseudouridine(55) in tRNA.
Identifier: GO:0160148
Parent terms: is a tRNA pseudouridine synthase activity
